Organism: Homo sapiens
Source: miEAA, NPInter mature

microRNAs (125):
- hsa-miR-101-3p
- hsa-miR-106a-3p
- hsa-miR-106b-3p
- hsa-miR-1205
- hsa-miR-1252-5p
- hsa-miR-1260a
- hsa-miR-1260b
- hsa-miR-1271-3p
- hsa-miR-1305
- hsa-miR-130a-3p
- hsa-miR-1324
- hsa-miR-137-3p
- hsa-miR-142-3p
- hsa-miR-145-3p
- hsa-miR-147a
- hsa-miR-149-3p
- hsa-miR-151a-3p
- hsa-miR-15b-5p
- hsa-miR-16-1-3p
- hsa-miR-16-2-3p
- hsa-miR-182-3p
- hsa-miR-186-3p
- hsa-miR-188-3p
- hsa-miR-190a-5p
- hsa-miR-190b-5p
- hsa-miR-195-3p
- hsa-miR-1976
- hsa-miR-19b-1-5p
- hsa-miR-200b-5p
- hsa-miR-200c-3p
- hsa-miR-20b-3p
- hsa-miR-219a-5p
- hsa-miR-223-3p
- hsa-miR-2276-3p
- hsa-miR-23a-3p
- hsa-miR-23b-3p
- hsa-miR-23c
- hsa-miR-25-3p
- hsa-miR-296-3p
- hsa-miR-297
- hsa-miR-29a-3p
- hsa-miR-29b-2-5p
- hsa-miR-29c-3p
- hsa-miR-300
- hsa-miR-3064-3p
- hsa-miR-3145-3p
- hsa-miR-3163
- hsa-miR-3185
- hsa-miR-3190-5p
- hsa-miR-32-3p
- hsa-miR-3202
- hsa-miR-323a-3p
- hsa-miR-328-3p
- hsa-miR-335-3p
- hsa-miR-338-3p
- hsa-miR-340-5p
- hsa-miR-342-3p
- hsa-miR-346
- hsa-miR-363-3p
- hsa-miR-365a-3p
- hsa-miR-365b-3p
- hsa-miR-367-3p
- hsa-miR-369-3p
- hsa-miR-374a-3p
- hsa-miR-374b-3p
- hsa-miR-377-3p
- hsa-miR-378a-5p
- hsa-miR-378b
- hsa-miR-378c
- hsa-miR-379-3p
- hsa-miR-380-3p
- hsa-miR-381-3p
- hsa-miR-382-3p
- hsa-miR-409-5p
- hsa-miR-410-3p
- hsa-miR-411-3p
- hsa-miR-422a
- hsa-miR-424-5p
- hsa-miR-429
- hsa-miR-4315
- hsa-miR-4328
- hsa-miR-4458
- hsa-miR-4500
- hsa-miR-450b-3p
- hsa-miR-452-3p
- hsa-miR-455-3p
- hsa-miR-4676-3p
- hsa-miR-4782-5p
- hsa-miR-490-3p
- hsa-miR-494-3p
- hsa-miR-495-3p
- hsa-miR-497-3p
- hsa-miR-498-5p
- hsa-miR-501-3p
- hsa-miR-503-3p
- hsa-miR-518a-3p
- hsa-miR-5195-3p
- hsa-miR-519d-3p
- hsa-miR-519e-3p
- hsa-miR-526b-3p
- hsa-miR-527
- hsa-miR-532-3p
- hsa-miR-539-3p
- hsa-miR-543
- hsa-miR-548c-3p
- hsa-miR-548d-3p
- hsa-miR-5590-3p
- hsa-miR-570-3p
- hsa-miR-595
- hsa-miR-597-5p
- hsa-miR-599
- hsa-miR-624-3p
- hsa-miR-6504-3p
- hsa-miR-662
- hsa-miR-665
- hsa-miR-7-2-3p
- hsa-miR-760
- hsa-miR-769-3p
- hsa-miR-874-3p
- hsa-miR-892c-3p
- hsa-miR-9-5p
- hsa-miR-92a-1-5p
- hsa-miR-92b-3p
- hsa-miR-93-3p
- hsa-miR-96-5p

microRNA set: SGK1
